# Protein NANOG-17093407

Organism: Mus musculus
Source: Enrichr library ESCAPE
Set type: gene sets from embryonic stem cell studies: binding targets, perturbation responses, interactions and screen hits
Resource: http://www.maayanlab.net/ESCAPE/

Genes (17):
- Ahctf1 (AT hook containing transcription factor 1)
- Esrrb (estrogen related receptor, beta)
- Hdac2 (histone deacetylase 2)
- Ilf3 (interleukin enhancer binding factor 3)
- Rif1 (replication timing regulatory factor 1)
- MYBBP
- Nacc1 (nucleus accumbens associated 1, BEN and BTB (POZ) domain containing)
- Nr0b1 (nuclear receptor subfamily 0, group B, member 1)
- Pou5f1 (POU domain, class 5, transcription factor 1)
- Rest (RE1-silencing transcription factor)
- Sall1 (spalt like transcription factor 1)
- Sall4 (spalt like transcription factor 4)
- Sp1 (trans-acting transcription factor 1)
- Trim28 (tripartite motif-containing 28)
- Wapl (WAPL cohesin release factor)
- Zfp281 (zinc finger protein 281)
- Zmym2 (zinc finger, MYM-type 2)

Study: PMID:17093407
